outer dynein arm assembly (GO:0036158)
Homo sapiens, miEAA, GO Annotations indirect mature

microRNAs (230):
hsa-miR-450a-1-3p, hsa-miR-4758-5p, hsa-miR-217-5p, hsa-miR-298, hsa-miR-376a-3p, hsa-miR-16-5p, hsa-miR-494-3p, hsa-miR-6720-5p, hsa-miR-4451, hsa-miR-4733-3p, hsa-miR-6851-5p, hsa-miR-377-5p, hsa-miR-6790-5p, hsa-miR-3689b-3p, hsa-miR-6747-3p, hsa-miR-30c-1-3p, hsa-miR-149-3p, hsa-miR-365b-5p, hsa-miR-520h, hsa-miR-520d-3p, hsa-miR-7106-5p, hsa-let-7a-5p, hsa-miR-106b-5p, hsa-miR-6514-5p, hsa-miR-4722-3p,
hsa-miR-186-3p, hsa-miR-17-3p, hsa-miR-4294, hsa-miR-3529-5p, hsa-miR-4745-5p, hsa-miR-30c-2-3p, hsa-miR-6728-5p, hsa-miR-3135a, hsa-miR-3166, hsa-miR-1827, hsa-miR-1289, hsa-miR-4309, hsa-miR-6512-3p, hsa-miR-4500, hsa-miR-124-3p, hsa-miR-329-3p, hsa-miR-1910-5p, hsa-miR-302c-3p, hsa-miR-8072, hsa-miR-93-5p, hsa-miR-4514, hsa-miR-221-5p, hsa-miR-520g-3p, hsa-miR-4259, hsa-miR-766-3p,
hsa-miR-5583-3p, hsa-miR-6744-5p, hsa-miR-4481, hsa-miR-512-3p, hsa-miR-650, hsa-miR-5589-5p, hsa-miR-150-5p, hsa-miR-527, hsa-miR-30b-3p, hsa-miR-520c-3p, hsa-miR-503-5p, hsa-miR-6856-5p, hsa-miR-4715-3p, hsa-miR-7977, hsa-let-7c-5p, hsa-miR-30a-5p, hsa-miR-519d-3p, hsa-miR-27b-3p, hsa-miR-499a-3p, hsa-miR-4322, hsa-miR-1301-3p, hsa-let-7i-5p, hsa-miR-4467, hsa-miR-7703, hsa-miR-1538,
hsa-miR-4298, hsa-miR-6758-5p, hsa-miR-3960, hsa-let-7e-5p, hsa-miR-3689a-3p, hsa-miR-149-5p, hsa-miR-7107-5p, hsa-miR-148b-3p, hsa-miR-591, hsa-miR-4252, hsa-miR-4707-3p, hsa-miR-4265, hsa-miR-299-3p, hsa-miR-5187-5p, hsa-miR-6788-5p, hsa-miR-548av-3p, hsa-miR-4658, hsa-miR-34b-3p, hsa-miR-1227-3p, hsa-miR-500a-5p, hsa-miR-302e, hsa-miR-3189-3p, hsa-miR-6767-3p, hsa-miR-4420, hsa-miR-6769a-3p,
hsa-miR-8064, hsa-miR-328-3p, hsa-miR-887-5p, hsa-miR-520b-3p, hsa-miR-1911-3p, hsa-miR-335-5p, hsa-miR-1302, hsa-miR-455-3p, hsa-miR-6499-3p, hsa-miR-181b-3p, hsa-miR-602, hsa-miR-8052, hsa-miR-10a-5p, hsa-miR-499b-3p, hsa-miR-5186, hsa-miR-4740-3p, hsa-miR-6506-5p, hsa-miR-31-5p, hsa-miR-6134, hsa-miR-1199-3p, hsa-miR-4645-5p, hsa-miR-98-5p, hsa-miR-580-5p, hsa-miR-6516-5p, hsa-miR-8076,
hsa-miR-4749-3p, hsa-miR-4692, hsa-miR-92b-3p, hsa-miR-508-5p, hsa-miR-5579-5p, hsa-miR-3919, hsa-miR-2278, hsa-miR-1247-3p, hsa-miR-520a-3p, hsa-miR-3689d, hsa-miR-4425, hsa-miR-3198, hsa-miR-19b-1-5p, hsa-miR-6089, hsa-miR-6883-5p, hsa-miR-642b-3p, hsa-miR-3612, hsa-miR-106a-5p, hsa-miR-558, hsa-miR-20b-5p, hsa-miR-4279, hsa-miR-192-5p, hsa-miR-139-3p, hsa-miR-6514-3p, hsa-miR-1-3p,
hsa-miR-302a-3p, hsa-miR-1238-5p, hsa-miR-3122, hsa-miR-6785-5p, hsa-miR-550b-2-5p, hsa-miR-6511a-5p, hsa-miR-1234-3p, hsa-miR-4731-5p, hsa-miR-4487, hsa-miR-6880-5p, hsa-miR-181b-2-3p, hsa-miR-365a-5p, hsa-miR-383-3p, hsa-miR-548at-5p, hsa-miR-187-5p, hsa-miR-373-3p, hsa-miR-4728-5p, hsa-miR-155-5p, hsa-miR-7847-3p, hsa-miR-6727-3p, hsa-miR-526b-3p, hsa-let-7f-5p, hsa-miR-214-5p, hsa-miR-6779-5p, hsa-miR-615-3p,
hsa-miR-3199, hsa-miR-4458, hsa-miR-6807-3p, hsa-miR-3160-3p, hsa-miR-6746-5p, hsa-let-7d-5p, hsa-miR-4296, hsa-miR-1273h-5p, hsa-miR-3689c, hsa-miR-6513-5p, hsa-miR-17-5p, hsa-miR-362-3p, hsa-miR-194-5p, hsa-miR-4650-3p, hsa-miR-4745-3p, hsa-miR-302b-3p, hsa-miR-1910-3p, hsa-miR-1908-3p, hsa-miR-8081, hsa-miR-6780a-5p, hsa-miR-20a-5p, hsa-miR-372-3p, hsa-miR-8073, hsa-miR-6086, hsa-let-7g-5p,
hsa-let-7b-5p, hsa-miR-324-5p, hsa-miR-4767, hsa-miR-8485, hsa-miR-1244, hsa-miR-6847-3p, hsa-miR-4715-5p, hsa-miR-302f, hsa-miR-154-5p, hsa-miR-1976, hsa-miR-4793-3p, hsa-miR-5011-3p, hsa-miR-4802-5p, hsa-miR-6849-3p, hsa-miR-518a-5p, hsa-miR-520e-3p, hsa-miR-27a-3p, hsa-miR-3913-5p, hsa-miR-619-5p, hsa-miR-6721-5p, hsa-miR-212-5p, hsa-miR-379-5p, hsa-miR-4639-5p, hsa-miR-6811-3p, hsa-miR-219b-3p,
hsa-miR-4703-3p, hsa-miR-4673, hsa-miR-6799-5p, hsa-miR-642a-3p, hsa-miR-302d-3p
